Transcription factor: KAT7 (lysine acetyltransferase 7)
Species: Homo sapiens
Database: ChEA3 tissue library, ovary
Content: genes co-expressed with the factor in samples of this tissue

Co-expressed genes (300):
FGF23, LCMT2, MAFF, GCC1, AC006509.7, KCNJ3, ARHGEF26, KDF1, CROCCP3, PRRG3, PPP2R2C, LCE3D, RP11-715G15.2, COL8A1, CAPN12, RP11-113I24.1, MTND6P12, GPR85, KCNAB1, ARL8A, FGF8, AC079150.2, RP11-8L18.2, DR1, NCBP2AS2,
OAZ1, NKX6-2, RP11-328L11.1, IER2, AL928654.7, EFHD2, RPL12P16, APOBEC3C, AKR1B1P7, SLC39A6, DPP6, RP11-356M20.2, RP4-814D15.2, GMPSP1, DROSHA, RP11-306K13.1, ZNF688, CTD-2206N4.4, RPS23P8, SOAT2, RP11-366M4.17, CTD-2510F5.6, NEUROD1, EMILIN3, RPS28,
CNNM2, RPL10AP2, MRPL28, SYCP3, RPL14P1, CEMP1, MTMR12, RP1-199H16.6, NDUFAF8, TTI2, NACA4P, GBP1P1, RP11-691N7.6, RP11-402P6.13, CTD-2062F14.2, CST6, LRRC69, TUT7, RPP14, RP11-126D17.1, AKAP4, GEMIN6, RPL10P3, ZNF726, NDUFB4,
RPS6P7, FTO, RUFY3, RP11-563H6.1, UBE2Q2P9, RP11-118N24.2, LPAR4, STK33P1, ORC4, DNAJB5P1, HMGB1P22, BCL6, RPL6P27, NADK2, CTD-2538G9.3, PCDHGB8P, OR2A13P, SULT1B1, SINHCAFP3, EMC3-AS1, CHMP3, ACVR2B, LTBP2, PTPN18, ATG7,
RP11-889L3.4, SLC71A3P, RBM47, AC156455.2, EI24, ELMO1, ABR, PLEKHA3, RERE, MT1M, LCE3E, OSR2, AC016734.2, MT-ND2, RP11-1016B18.1, PACRGL, TAS2R30, AKR1B1P1, MLLT3, FITM2, RP3-378P9.2, GDPGP1, HTN3, KISS1, CRYBB2P1,
DHRS12, BARX2, ADGRB1, TADA2A, TLK2, MX2, RPL23P4, MLLT10P1, CLIC2, TBCK, RP3-399J4.2, FAM180A, TMEM125, DRC11, CTD-2049O17.1, AC073055.2, MAP3K12, KCNJ2, RPL23AP31, RP11-10O17.1, HNRNPA3P6, SIRT7, RP11-66C24.1, RP11-146E13.5, NME7,
HOXB4, PCDHGA12, CLPTM1L, SUDS3P1, HMGN1P8, XAGE2, LSMEM2, SLC66A2, RPS20P22, LMOD3, SOX15, CTD-2574D22.6, SF3A3P1, RAB12, COPRS, AC006335.11, PIM3, SH3BP5L, RP11-777B9.5, FNBP4, ZNF70, ZC3H13, ZNF141, CETN3, LDLRAD2,
ZFP64, SETD6, SLC25A48, CHMP4B, RP11-40C6.2, C3, RP11-354K4.1, NCALD, RP4-717I23.2, NRDE2, MTND6P24, MAP3K7CL, PA2G4P4, SUMO2P1, ZNF713, C1orf56, ZNF333, SNRPCP15, NANOG, KLHL33, DNAJB7, RP11-341N2.5, NPB, RSRC2, ZNF280A,
UBALD2, RBM4B, RAB35, GLIPR1L2, CACNA1A, NSUN5P2, GSG1, CTD-2026D20.3, MTCO2P27, LRRC37A, UBN1, RPSAP48, SENP6, ZNF589, RAC1P2, MTRFR, CTD-2583A14.10, GPM6A, MTND1P23, CCT6A, CSNK1A1, SHOX, RP11-713P14.1, BEX5, RP11-10F11.4,
RP11-34P1.4, ATP5MC1P6, RP11-308D16.2, RP1-22N22.1, GRM6, MARCHF2, ZNF112, RP4-569D19.5, RP11-162O14.1, RP11-162O14.2, ATAD3C, Z97634.3, MBTD1, NOP56P1, FKBP9P1, FAM110A, KLRK1, CHRNE, TNRC6C, PATZ1, CSNK1E, PRELID1, PCDHB1, SLC18A1, MTERF4,
CARD6, SPRED2, AC004453.8, TUBBP1, PCMTD1P7, GNAZ, RP11-603J24.9, CHCHD3, RP11-377K22.2, AC008686.1, GARIN2, NIPA2P5, SPPL2B, COX7B, SLC4A1, ANK3, MBP, PAQR7, SRSF11, HEPACAM, PGBD5, TIPE1, ZNF766, PGBD4, DCAF5,
EYA1, SCLY, ZNF785, CYP17A1, PLXDC1, RP3-499B10.3, SCUBE2, RP11-296E7.1, SIX3, TCTN1, CATSPERH, SH3D19, ZNF670-ZNF695, CPEB1, VPS41, OR10J8P, RPL23AP57, CYP27C1, CDK10, YBX1P1, SEPTIN7P9, RLIMP1, CR1, IGFBP5, DDX59
